Gene list: GOBP_SENSORY_PERCEPTION_OF_ITCH
Species: Homo sapiens
Database: MSigDB 2026.2.Hs, GO biological process
Description: sensory perception of itch
Exact source: GO:0160025

Members (9):
CTSS GNAQ MRGPRD MRGPRX1 MRGPRX4 NMB PENK SCN11A SULT2A1
